Gene list: Large Intestine-paneth Cell Of Epithelium Of Large Intestine
Species: Homo sapiens
Database: Enrichr library Tabula Sapiens
Set type: marker genes of a cell type
Resource: https://tabula-sapiens-portal.ds.czbiohub.org/

Genes (100):
SERF2 ATP5F1E AREG IER3 ELF3 RPL37 MT-ND2 BEST4 RPL23A EPCAM MYL6 RPL7A RPS21 FAU RPS24 TMSB4X RPS15 PPDPF RPS20 RPL30 RPL41 COXFA4L3 CLDN3 MT-ND4L RPS6
RPS18 RPS14 RPS2 RPL31 RPL19 ITM2C RPL27A RPS11 MT-CO2 KRT19 TMSB10 RPL38 RPS28 RPL35A RPL11 RPL28 PHLDA2 LGALS3 MT-ATP6 RPS19 RPL10A RPL8 S100A6 RPL35 FTH1
RPL32 MT-ND3 FABP1 RPL29 RPL39 EEF1A1 MT-ND1 RPL18A COX4I1 RPS3 KRT8 S100A10 RPL6 GUCA2B JUN RAB11FIP1 TSPAN8 RPL34 RPL18 MT-ND4 FXYD3 PHGR1 CA7 TPT1 CLDN4
RPS9 RPS29 KRT20 MT-CO1 RPS8 RPL9 RPLP1 MT-CO3 RPL26 RPS27 RPL13A ACTG1 MT-CYB RPS23 LGALS4 RPS15A MT-ND5 RPL12 RPL21 RPLP2 RPL36 KRT18 EIF1 GUCA2A RPL37A
